Voltage-gated sodium channel alpha Nav1.6 (SCN8A)
Therapeutic Target Database, clinical trial target

Gene: SCN8A
Synonyms: Voltage-gated sodium channel subunit alpha Nav1.6; Sodium channel protein type VIII subunit alpha; Sodium channel protein type 8 subunit alpha; SCN8A
Class: Voltage-gated ion channel
Function: Mediates the voltage-dependent sodium ion permeability of excitable membranes. Assuming opened or closed conformations in response to the voltage difference across the membrane, the protein forms a sodium-selective channel through which Na(+) ions may pass in accordance with their electrochemical gradient. In macrophages and melanoma cells, isoform 5 may participate in the control of podosome and invadopodia formation.

Drugs by highest clinical status
Phase 2: NBI-921352
Phase 1: XEN901 (inhibitor); PRAX-330 (inhibitor)
Investigative: 4,9-anhydro-tetrodotoxin (blocker (channel blocker)); batrachotoxin (activator); veratridine (activator)
